Organism: Homo sapiens
Source: Harmonizome dataset GeneRIF Biological Term Annotations
Set type: biological term
Association: gene-biological term associations from literature-supported statements describing functions of genes
Measurement: association by literature curation

Genes (40):
- PTGS1 (prostaglandin-endoperoxide synthase 1)
- NPSR1 (neuropeptide S receptor 1)
- PTGS2 (prostaglandin-endoperoxide synthase 2)
- CDKN1A (cyclin dependent kinase inhibitor 1A)
- HMGB1 (high mobility group box 1)
- ICAM1 (intercellular adhesion molecule 1)
- SNCA (synuclein alpha)
- ADAM33 (ADAM metallopeptidase domain 33)
- TGFA (transforming growth factor alpha)
- CYP3A4 (cytochrome P450 family 3 subfamily A member 4)
- NQO1 (NAD(P)H quinone dehydrogenase 1)
- GSTO2 (glutathione S-transferase omega 2)
- CHEK2 (checkpoint kinase 2)
- CYP2E1 (cytochrome P450 family 2 subfamily E member 1)
- H2AX (H2A.X variant histone)
- OPRM1 (opioid receptor mu 1)
- NAT2 (N-acetyltransferase 2)
- RAD23A (RAD23 nucleotide excision repair protein A)
- MC1R (melanocortin 1 receptor)
- TRPV1 (transient receptor potential cation channel subfamily V member 1)
- AHRR (aryl hydrocarbon receptor repressor)
- EPHX1 (epoxide hydrolase 1)
- ATM (ATM serine/threonine kinase)
- SLCO1B1 (solute carrier organic anion transporter family member 1B1)
- MET (MET proto-oncogene, receptor tyrosine kinase)
- SLC6A4 (solute carrier family 6 member 4)
- CDKN2A (cyclin dependent kinase inhibitor 2A)
- PLK2 (polo like kinase 2)
- CYP2D6 (cytochrome P450 family 2 subfamily D member 6 (gene/pseudogene))
- BDNF (brain derived neurotrophic factor)
- GSTP1 (glutathione S-transferase pi 1)
- DSPP (dentin sialophosphoprotein)
- PPIA (peptidylprolyl isomerase A)
- GSTT1 (glutathione S-transferase theta 1)
- GSTO1 (glutathione S-transferase omega 1)
- TP53 (tumor protein p53)
- IGFBP3 (insulin like growth factor binding protein 3)
- NAT1 (N-acetyltransferase 1)
- MYC (MYC proto-oncogene, bHLH transcription factor)
- TLR4 (toll like receptor 4)

Gene set: exposures
